# GO0032727 positive regulation of interferon alpha production

Organism: Mus musculus
Source: miEAA, miRWalk GO mature

microRNAs (6):
- mmu-let-7e
- mmu-let-7e-5p
- mmu-miR-15a-5p
- mmu-miR-1a-3p
- mmu-miR-34b-5p
- mmu-miR-425-5p
